Autosomal recessive severe congenital neutropenia due to JAGN1 deficiency ORPHA:423384
Homo sapiens, Enrichr library Orphanet Augmented 2021

Set type: genes associated with a disease
Resource: http://www.orphadata.org/

Genes (101):
VPS25, MANF, MRPL14, YIF1A, PSMA5, SNRPD2, ABT1, NTMT1, MRPL51, ORMDL2, HSD17B10, TIMM9, TMEM258, TOMM6, ATRAID, MRPL53, MRPL54, DCTPP1, MRPL43, MRPL27, MRPL17, ITPA, JAGN1, SNRPB, PTRHD1,
PDRG1, ADPRS, TOMM22, METTL1, POP5, EIF3I, LSM2, PSMA1, MRPL9, CIAO2B, SLC61A1, PSMA7, NR2C2AP, RPP25L, PSMB3, POLR2G, NXT1, ALG3, MAIP1, GEMIN7, SNRPC, PSMB4, POP7, KTI12, CHCHD1,
COA4, MRPL16, PSMB7, CHCHD4, C11orf98, APRT, NHP2, PSMB6, TRAPPC2L, OXSM, MRPS24, EMC7, SEC61B, UQCC4, TXNDC17, MRPL11, PSMB1, MRPL21, MYDGF, SF3B5, CCDC51, LYSET, TRIAP1, METTL23, TRMT112,
MRPL58, TMEM147, STOML2, EMC9, SS18L2, TIMM10, OSTC, SF3B6, CLP1, ALG5, TMEM208, ATG101, NSDHL, IMP3, MRPS12, TMEM186, EIF6, MAD2L1BP, NDUFAB1, ZNF593, TMEM223, ROMO1, DDX28, MRPL36, RNF181,
NOP10
